GO term: peptidyl-cysteine S-trans-nitrosylation
Species: Gallus gallus
Database: Gene Ontology annotations
Description: Transfer of a nitric oxide (NO) group from one cysteine residue to another.
Identifier: GO:0035606
Synonyms: cysteine to cysteine nitrosylation; cysteine-to-cysteine transnitrosylation; S-transnitrosylation
Parent terms: is a peptidyl-cysteine S-nitrosylation
Aspect: biological process
Evidence codes: ISS sequence or structural similarity

Genes annotated directly (1):
- GAPDH (glyceraldehyde-3-phosphate dehydrogenase): involved in, ISS
